# PMC5323210-oncotarget-07-66003-s003.xlsx-Down CKI2mgVSCtrl 48hr-Gene ID

Organism: Homo sapiens
Source: Enrichr library Rummagene signatures
Set type: gene sets mined from supplementary tables of open-access papers
Resource: https://rummagene.com/

Labelled down (1980):
A4GALT, AAAS, AAR2, ABCF2, ABCF2-H2BK1, ABHD14A, ABHD16A, ABHD17A, ACACB, ACAD9, ACD, ACKR3, ACOT1, ACOT2, ACOT4, ACOT7, ACOX2, ACP2, ACTA2, ACTB, ACTG1, ACTL10, ACY1, ADAP1, ADCK2,
ADCY1, ADCY3, ADCY5, ADI1, ADORA1, ADPRH, ADPRHL1, ADRA1B, ADRA2A, ADRM1, ADSS1, AEN, AGMAT, AGPAT2, AGPAT3, AGR2, AGTRAP, AHCY, AIF1L, AIMP2, AIP, AK1, AK2, AKAP1, AKR7A2,
AKR7A3, AKR7L, AKT1, AKT1S1, AKT2, ALDH16A1, ALDH1B1, ALDH3B1, ALDH3B2, ALDH4A1, ALDOA, ALG1, ALG12, ALG1L2, ALG3, ALKBH2, ALKBH7, ALOX15, ALX4, ALYREF, AMER1, AMIGO3, AMZ1, ANP32B, ANXA11,
AP1B1, AP1M1, AP1M2, AP1S1, AP2M1, AP2S1, AP5S1, APEH, APEX2, APH1A, APOBEC3B, APOBEC3D, APOBEC3F, APOBEC3G, APOBEC3H, APRT, AQP3, ARAF, AREG, ARF1, ARF3, ARF5, ARHGAP1, ARHGAP33, ARHGDIA,
ARHGDIG, ARHGEF19, ARHGEF39, ARID1A, ARL6IP4, ARMC5, ARMC6, ARNT2, ARPC4, ARRB2, ARX, ASB1, ASCL1, ASCL2, ASF1B, ASL, ASPNAT, ASTN2, ATAD3A, ATAD3B, ATAD3C, ATF5, ATN1, ATOX1, ATP1A3,
ATP5F1B, ATP5F1D, ATP5MC1, ATP5MC2, ATP5MF, ATP6AP1, ATP6V0C, ATP6V0D1, ATRIP, ATXN2L, ATXN7L2, ATXN7L3B, AUNIP, AUP1, AURKA, AURKAIP1, AURKB, AVPI1, B3GALT6, B3GNT3, B4GALT1, B4GALT2, B4GAT1, BAD, BAK1,
BANF1, BAX, BCAT2, BCKDHA, BCKDK, BCL2L1, BCL2L12, BCL7B, BCL7C, BDH1, BEGAIN, BEND3, BHLHA15, BID, BIRC5, BLOC1S1, BLOC1S3, BMERB1, BMP7, BMPER, BOK, BOP1, BRI3BP, BRINP2, BRMS1,
BRSK1, BSG, BST2, BTBD2, BTBD6, BUB3, BUD23, BYSL, C1QBP, C1QL1, C1QTNF6, C2CD4C, C2CD4D, C5AR2, CABLES2, CAD, CALHM2, CALM3, CALML5, CALR, CAMK1, CAMK2B, CAMK2N2, CANT1, CAPG,
CAPNS1, CAPZB, CARD10, CARD14, CARM1, CASP14, CBFA2T3, CBX5, CCAR2, CCDC102A, CCDC106, CCDC124, CCDC137, CCDC22, CCDC57, CCDC74A, CCDC74B, CCDC85B, CCDC85C, CCDC86, CCDC9, CCDC97, CCN1, CCN5, CCNA2,
CCNB1, CCNB2, CCND1, CCND3, CCNF, CCT3, CCT7, CD151, CD2BP2, CD320, CD81, CD99L2, CDC20, CDC25A, CDC25C, CDC37, CDC42EP1, CDC45, CDC6, CDCA3, CDCA4, CDCA5, CDCA8, CDK16, CDK2,
CDK2AP2, CDK4, CDKN1A, CDKN2C, CDSN, CDT1, CEBPD, CELSR2, CENPA, CENPB, CENPM, CENPN, CENPO, CENPW, CERS1, CES2, CFD, CFL1, CHAF1A, CHAF1B, CHCHD10, CHCHD2, CHCHD2P9, CHCHD5, CHD3,
CHERP, CHID1, CHMP1A, CHMP6, CHRAC1, CHTF18, CHTF8, CHTOP, CHURC1-FNTB, CIAO2B, CIAPIN1, CILP2, CIRBP, CISH, CIT, CITED4, CKB, CKMT1A, CKMT1B, CKS1B, CLDN7, CLEC11A, CLIC1, CLN6, CLPP,
CLPTM1, CLPTM1L, CLSTN2, CLTB, CLUH, CMPK2, CNIH2, CNP, CNPPD1, CNPY3, COA3, COA4, COG4, COMMD4, COMMD7, COMT, COPE, COPS6, COPS9, COPZ1, COQ2, COQ4, CORO1A, CORO1B, COTL1,
COX6B1, COX8A, CPLX1, CPNE2, CPT2, CRABP1, CRABP2, CRCP, CRELD2, CRIP2, CRLF1, CRPPA, CRTC1, CSNK2B, CSRNP1, CST3, CSTA, CSTF2, CTBP1, CTDNEP1, CTDSP1, CTPS1, CTSD, CTU2, CTXN1,
CUEDC2, CXCL12, CXCL14, CXCL16, CXCR4, CXXC5, CYB561, CYB561A3, CYB561D1, CYB561D2, CYB5R3, CYBA, CYC1, CYP2B6, CYP2S1, CYP4F22, DAB2IP, DAGLA, DAPK2, DAZAP1, DBN1, DBNDD1, DBNDD2, DBNL, DCAF15,
DCPS, DCTN3, DCTPP1, DCXR, DDA1, DDB1, DDB2, DDR1, DDT, DDTL, DDX11, DDX11L8, DDX12P, DDX23, DDX28, DDX39A, DDX39B, DDX49, DDX54, DDX56, DECR2, DEGS2, DERPC, DEXI, DGAT2,
DGCR6, DGCR6L, DHFR, DHFR2, DHODH, DHPS, DHRS11, DHRS13, DHRS4, DHRS4L1, DHRS4L2, DHRSX, DHTKD1, DHX30, DHX37, DISP3, DMAC1, DMAC2, DMPK, DMTN, DNAAF5, DNAJB12, DNAJC11, DNAJC22, DNASE1L2,
DNASE2, DNLZ, DNMT1, DNMT3B, DNPEP, DNPH1, DOHH, DOK1, DOK7, DOLK, DOLPP1, DPCD, DPF1, DPH2, DPM2, DPM3, DPP3, DPP9, DPYSL4, DRAP1, DRG2, DTD1, DTL, DTX3, DTYMK,
DUS2, DUS3L, DUSP2, DUSP9, DUT, DYNC2I2, E2F1, E2F2, E2F8, EBP, ECE1, ECHS1, ECI1, ECM1, ECSIT, EDF1, EEF1D, EEF2KMT, EFHD1, EFHD2, EFNB1, EFTUD2, EGR1, EHD1, EHD2,
EIF3B, EIF3C, EIF3CL, EIF3D, EIF3G, EIF3I, EIF3K, EIF4A1, EIF4A3, EIF4E2, EIF5A, EIF5AL1, EIF6, ELAPOR1, ELFN1, ELFN2, ELK1, ELOB, ELOF1, ELP5, EMC10, EMC9, EMD, EME1, EMP2,
EMX1, ENDOG, ENTPD8, ENTREP3, EPHB2, EPHB4, EPN1, EPN3, EPOP, EPS8L1, ERAL1, ERBB2, ERF, ERFE, ERI3, ESPL1, ESRP2, ETFB, ETS2, ETV4, EVL, EVPL, EWSR1, EXOSC2, EXOSC4,
EXOSC5, EXOSC6, F12, F8A1, F8A2, F8A3, FAAH, FAAP100, FAAP20, FAAP24, FADS2, FAH, FAM110A, FAM174C, FAM222A, FAM86B1, FAM86B2, FANCA, FANCC, FANCD2, FANCG, FARSA, FASTKD4, FAU, FBL,
FBRSL1, FBXL18, FBXL19, FBXO46, FBXO6, FBXW4, FBXW5, FBXW9, FCMR, FDPS, FDX2, FDXR, FEM1A, FEN1, FEZ1, FGD1, FGF18, FHL2, FIBCD1, FIBP, FIS1, FIZ1, FKBP10, FKBP11, FKBP4,
FKBP8, FLOT2, FLYWCH2, FMNL1, FMNL3, FN1, FN3K, FN3KRP, FNTB, FOS, FOSL1, FOXC1, FOXD2, FOXI1, FOXM1, FOXO6, FOXRED1, FOXRED2, FPGS, FRMD4A, FSTL3, FSTL4, FTSJ3, FUS, FZD2,
FZD8, FZR1, G6PC3, GABBR2, GABRD, GADD45GIP1, GAL, GALK1, GALNT14, GANAB, GAPDH, GAS2L1, GATA3, GATA4, GATD3, GCAT, GDF1, GEMIN4, GET3, GFER, GFRA1, GFRA2, GFUS, GGT1, GGT2P,
GGT3P, GGTLC1, GGTLC2, GGTLC3, GHDC, GINS1, GINS2, GINS3, GINS4, GJB3, GLB1L2, GMEB2, GMPPA, GMPPB, GNA11, GNB2, GNG13, GNG5, GNG5B, GOT2, GPAA1, GPI, GPR137, GPR153, GPR27,
GPR68, GPRC5A, GPS1, GPSM1, GREB1, GRIK3, GRK2, GRK6, GRWD1, GSC, GSE1, GSG1L, GSK3A, GSS, GSTO1, GSTO2, GSTZ1, GTF2F1, GTF3C6, GTPBP6, GTSE1, H1-0, H1-10, H2AC20, H2AJ,
H2AX, H2AZ1, H2BC11, H2BC13, H4C1, H4C11, H4C12, H4C13, H4C14, H4C15, H4C16, H4C2, H4C3, H4C4, H4C5, H4C6, H4C8, H4C9, HACL2, HARS1, HASPIN, HAUS7, HAX1, HBA1, HBA2,
HCFC1, HDAC7, HDGF, HDHD5, HEYL, HGH1, HIGD2A, HIGD2B, HIRIP3, HJURP, HM13, HMBS, HMCES, HMG20B, HMGA1, HMGB2, HMGB3, HMGN2, HNRNPA0, HNRNPAB, HNRNPD, HNRNPL, HNRNPM, HNRNPUL1, HNRNPUL2,
HOXC13, HPDL, HPS6, HR, HRAS, HROB, HS3ST3A1, HS6ST1, HSD11B2, HSD17B10, HSD3B7, HSPB8, HSPBP1, HTRA1, HYAL3, HYI, IBA57, ICOSLG, ID1, ID3, IDH2, IDH3G, IER2, IER3, IER5,
IFI27, IFI27L1, IFI27L2, IFI35, IFITM1, IFITM10, IFITM2, IFITM3, IFRD2, IGFBP2, IGFBP3, IGFBP4, IGFBP6, IGFLR1, IGSF1, IKBKE, IL20, IL27RA, IL2RB, IL4R, ILF2, IMMP1L, IMP3, IMP4, IMPDH2,
INAFM1, INCENP, INHA, INO80E, INPP5D, IPO4, IQANK1, IQGAP3, IRAK1, IRF2BP1, IRF3, IRF7, IRF9, IRX3, ISG15, ISG20, ISG20L2, ISOC2, ITGB4, ITGB5, ITPA, ITPK1, ITPKA, IVD, JAG2,
JMJD8, JOSD2, JPT1, JUNB, JUP, KAT2A, KCNE4, KCNF1, KCNH1, KCNK12, KCNK15, KCNK5, KCNK6, KCNQ2, KCTD11, KCTD15, KDELR1, KDM2B, KEAP1, KHSRP, KIAA0930, KIAA2013, KIF18B, KIF20A, KIF22,
KIF26A, KIF2C, KIFC1, KLC2, KLC3, KLF16, KLHL25, KLK6, KMT5C, KPNA2, KRT1, KRT18, KRT19, KRT23, KRT4, KRT76, KRT77, KRT78, KRT79, KRT8, KRT81, KRTCAP2, KRTCAP3, KXD1, L3MBTL2,
LAD1, LAGE3, LANCL2, LARGE2, LAS1L, LDLRAD3, LDOC1, LETM1, LFNG, LGALS1, LGALS3BP, LHX2, LIG1, LIPE, LLGL1, LMAN2, LMF2, LMNA, LMNB1, LMNB2, LMX1B, LOXL1, LOXL3, LPAR2, LRFN1,
LRFN2, LRFN4, LRG1, LRP3, LRP5, LRRC10B, LRRC26, LRRC41, LRRC46, LRRC59, LRRC61, LRRN2, LRWD1, LSM2, LSM4, LSM7, LSR, LTBP3, LY6E, LY6G5C, LYPD1, LYPD3, LYPLA2, MAB21L4, MACROD1,
MACROH2A2, MAD1L1, MAD2L2, MAEA, MAGED1, MAMLD1, MANBAL, MANEAL, MAOB, MAP1S, MAP2K2, MAP2K3, MAP3K11, MAP3K6, MAPK4, MAPK8IP1, MARCKSL1, MARVELD1, MATK, MAZ, MBD3, MBOAT7, MCM10, MCM2, MCM3,
MCM4, MCM5, MCM7, MCRIP1, MCRIP2, MCRS1, MDC1, MDH2, MDK, MEA1, MED16, MED22, MED24, MED29, MEPCE, MESP1, METRN, METTL1, METTL26, MFAP2, MGAT1, MGAT5B, MGMT, MGP, MGRN1,
MICOS10-NBL1, MIDN, MIF, MKI67, MLLT1, MLST8, MMACHC, MMP9, MPDU1, MPG, MPP2, MPV17L2, MRM2, MRM3, MRPL11, MRPL12, MRPL17, MRPL2, MRPL20, MRPL21, MRPL23, MRPL24, MRPL28, MRPL34, MRPL37,
MRPL38, MRPL4, MRPL41, MRPL49, MRPL52, MRPL54, MRPL57, MRPL9, MRPS11, MRPS12, MRPS16, MRPS18A, MRPS18B, MRPS2, MRPS24, MRPS26, MRPS34, MRPS7, MRTO4, MSI1, MSRA, MSRB2, MSX2, MT1X, MT2A,
MTA2, MTERF1, MTFP1, MTHFD1, MTHFD1L, MTHFS, MTLN, MUC1, MUC5B, MVB12B, MXD3, MYADM, MYBBP1A, MYBL2, MYD88, MYG1, MYL6, MYO19, MYO1F, MZT2A, MZT2B, N4BP3, NAA10, NAA38, NAA60,
NAB2, NACC1, NACC2, NAGA, NAT14, NAV2, NAXE, NBL1, NCAPD2, NCAPH, NCAPH2, NCBP2AS2, NCLN, NCS1, NDST1, NDUFA11, NDUFA13, NDUFA3, NDUFA7, NDUFA9, NDUFB1, NDUFB10, NDUFB11, NDUFB2, NDUFB7,
NDUFB8, NDUFB9, NDUFC2, NDUFC2-KCTD14, NDUFS2, NDUFS3, NDUFS6, NDUFS7, NDUFS8, NDUFV1, NECTIN1, NECTIN2, NEDD8, NELFA, NELFB, NELFCD, NELFE, NENF, NES, NEURL1, NEURL1B, NFIC, NFIX, NFKBIB, NFYC,
NHERF1, NHERF2, NHP2, NKAIN1, NKIRAS2, NLE1, NMB, NME1, NME1-NME2, NME2, NME2P1, NME3, NME4, NOC2L, NOC4L, NOL3, NONO, NOP16, NOP56, NOP9, NOS1AP, NOSIP, NPDC1, NPEPL1, NPM3,
NPR1, NPRL3, NPTXR, NR2C2AP, NR2F6, NR4A1, NRARP, NRGN, NRM, NRSN2, NSUN5, NSUN5P2, NT5C, NT5DC2, NTMT1, NTRK2, NUBP1, NUBP2, NUDC, NUDT1, NUDT14, NUDT16L1, NUDT22, NUDT8, NUP188,
NUP210, NUP62, NUP85, NUP93, NXPH3, NXT1, OAS1, OAS2, OAS3, OASL, OAZ1, OAZ3, ODC1, OGFR, OLFM1, OPA3, ORAI1, ORAI2, ORC1, OSBP2, OSBPL5, OSR2, OTUB1, OXA1L, P2RX5,
P2RY2, P3H4, PA2G4, PABPC4, PACSIN1, PADI2, PADI3, PAF1, PAFAH1B3, PAGR1, PAK4, PAM16, PAQR4, PARP10, PARP12, PARVB, PATZ1, PAXX, PBX1, PCBD1, PCBP1, PCBP4, PCDHGA1, PCDHGA10, PCDHGA11,
PCDHGA12, PCDHGA2, PCDHGA3, PCDHGA4, PCDHGA5, PCDHGA6, PCDHGA7, PCDHGA8, PCDHGA9, PCDHGB1, PCDHGB2, PCDHGB4, PCDHGB5, PCDHGB6, PCDHGB7, PCDHGB8P, PCDHGC3, PCDHGC4, PCDHGC5, PCGF2, PCIF1, PCLAF, PCNA, PCSK2, PCSK6,
PDAP1, PDK2, PDXP, PDZD4, PDZK1, PDZK1P1, PEDS1, PEDS1-UBE2V1, PELP1, PEMT, PES1, PET100, PEX10, PFAS, PFKL, PFN1, PGAM1, PGAM4, PGAM5, PGK1, PGLYRP2, PGR, PHB1, PHB2, PHF19,
PHF2, PHF5A, PHLDA2, PHPT1, PIF1, PIGO, PIH1D1, PIMREG, PIN1, PITX1, PKM, PKMYT1, PKP3, PLEK2, PLEKHA4, PLEKHJ1, PLEKHN1, PLEKHO1, PLIN4, PLIN5, PLK1, PLOD1, PLOD3, PLP2, PLPPR2,
PLPPR3, PLXNA4, PMEPA1, PMF1, PMF1-BGLAP, PMM2, PMP22, PMPCA, PMVK, PNKD, PNP, PNPO, POC1A, PODNL1, PODXL2, POLA2, POLD1, POLD2, POLDIP2, POLDIP3, POLE, POLR1G, POLR2A, POLR2E, POLR2F,
POLR2G, POLR2I, POLR2L, POLR3H, POLR3K, POP7, PPAN, PPAN-P2RY11, PPDPF, PPFIA3, PPIA, PPIB, PPIE, PPIF, PPME1, PPP1CA, PPP1R10, PPP1R14B, PPP1R16A, PPP1R35, PPP2R1A, PPP2R3B, PPP2R5D, PPP5C, PPRC1,
PQBP1, PRC1, PRDM11, PRDX2, PRDX5, PRELID1, PREX1, PRIMA1, PRKACA, PRKAR1B, PRKCSH, PRMT1, PRMT5, PRMT7, PROB1, PROSER2, PRPF19, PRPF6, PRPF8, PRR11, PRR13, PRR15L, PRR19, PRR3, PRR36,
PRR7, PRRT4, PRSS23, PRXL2B, PSENEN, PSKH1, PSMB10, PSMB2, PSMB3, PSMB6, PSMC3, PSMD3, PSMD8, PSME2, PSME3, PSMF1, PSMG3, PSRC1, PTBP1, PTCD1, PTGES, PTGES2, PTGFRN, PTMA, PTMS,
PTPA, PTPMT1, PTPN18, PTRHD1, PTTG1, PTTG2, PTTG3P, PUF60, PUS1, PUSL1, PVR, PXMP2, PXMP4, PYCARD, PYCR1, PYCR2, PYCR3, PYM1, PYROXD2, QTRT1, R3HCC1, R3HDM4, RAB11B, RAB1B, RAB1C,
RAB36, RAB40C, RAB8A, RAC3, RAD23A, RAD51, RAD54L, RAE1, RALY, RAMP1, RAMP3, RAN, RANBP1, RAPGEFL1, RARA, RASA3, RASD1, RASL10B, RAVER1, RBM14, RBM14-RBM4, RBM3, RBM38, RBM4, RBM42,
RBPMS, RCC1, RCC1L, RCC2, RCL1, RCOR2, RECQL4, REEP2, REEP4, REEP6, RELA, RELT, RER1, RET, REX1BD, RFC2, RFC5, RFT1, RFXANK, RGS16, RGS19, RGS3, RHBDD2, RHNO1, RHOD,
RHOG, RHOV, RIBC2, RIMBP3, RIMBP3B, RIMBP3C, RIMS4, RIN1, RIN3, RIOX1, RIPOR1, RMI2, RNASEH2A, RNF121, RNF167, RNF208, RNF223, RNF26, RNF40, RNH1, RNPEPL1, RNPS1, ROMO1, RPH3AL, RPL13,
RPL13A, RPL18, RPL18A, RPL27A, RPL28, RPL29, RPL36, RPL7A, RPL8, RPLP0, RPLP0P6, RPLP1, RPLP2, RPP21, RPP25, RPP25L, RPS10, RPS11, RPS14, RPS15, RPS16, RPS19, RPS19BP1, RPS2, RPS26,
RPS26P11, RPS28, RPS29, RPS5, RPS6KA4, RPS6KB2, RPS9, RPSA, RPSA2, RPUSD1, RRM2, RRP1, RRP12, RRP7A, RRP7BP, RRP9, RRS1, RTKN, RTL6, RTL8A, RTL8B, RTL8C, RTN4R, RTN4RL1, RUMY1,
RUMY2, RUMY3, RUMY4, RUSC1, RUVBL1, RUVBL2, S100A11, S100A13, S100A16, S100A7, S100A7A, S100A7P3, S100A8, S100A9, S1PR2, SAC3D1, SACK1A, SACK1D, SACK1H, SAE1, SAFB, SAMD1, SAMD10, SAMD11, SAP18,
SAPCD2, SARS2, SART1, SCAF1, SCAMP3, SCAMP4, SCAMP5, SCAND1, SCARA3, SCARB1, SCNN1B, SCO2, SCUBE2, SDC3, SDF2L1, SDF4, SDHA, SDHAF1, SDHC, SDK1, SDK2, SDSL, SELENOH, SELENON, SELENOW,
SEMA3B, SEMA4A, SEMA6B, SENP3, SEPHS1, SERF2, SERHL, SERHL2, SERPINA1, SERPINA3, SERPINH1, SERTAD1, SERTAD3, SF1, SF3A1, SF3A2, SF3B3, SF3B4, SF3B5, SFN, SFPQ, SFXN2, SGF29, SGK1, SGTA,
SH2B2, SH3BP1, SHISA5, SHMT1, SHMT2, SHPK, SHROOM1, SIAH2, SIDT1, SIK1, SIM2, SIVA1, SIX5, SLC10A3, SLC16A14, SLC16A3, SLC17A9, SLC19A1, SLC1A4, SLC1A5, SLC24A3, SLC25A10, SLC25A11, SLC25A15, SLC25A19,
SLC25A22, SLC25A3, SLC25A39, SLC25A5, SLC27A3, SLC27A4, SLC27A5, SLC29A1, SLC2A1, SLC35A4, SLC35B1, SLC35B2, SLC35D4, SLC35E4, SLC37A4, SLC38A12, SLC39A1, SLC39A3, SLC39A4, SLC43A2, SLC46A1, SLC52A1, SLC52A2, SLC5A8, SLC61A1,
SLC66A2, SLC68A1, SLC7A1, SLCO3A1, SLX9, SMAD7, SMAGP, SMARCA4, SMARCB1, SMARCD2, SMIM22, SMOX, SMPD2, SMPD4, SMPDL3B, SMTN, SNAI1, SNAPC2, SNRNP25, SNRNP40, SNRNP70, SNRPA, SNRPB, SNRPC, SNU13,
SNX12, SNX15, SNX17, SNX8, SORBS3, SORD, SOX3, SPAG5, SPATA2, SPATA2L, SPC24, SPC25, SPDEF, SPINDOC, SPOUT1, SPR, SPRN, SPRR1A, SPRR1B, SPRYD3, SPRYD4, SPTBN2, SRA1, SRC, SRF,
SRM, SRRT, SRSF2, SRSF9, SSNA1, SSR4, SSRP1, STAP2, STARD10, STC1, STEAP3, STING1, STIP1, STK11, STK11IP, STK32C, STMN3, STOML2, STUB1, SULF2, SULT2B1, SUSD2, SUV39H1, SWSAP1, SYDE1,
SYK, SYMPK, SYNGR2, SYNGR4, SYNPO2, SYT12, SYT8, SZRD1, TACC3, TACO1, TADA3, TAF15, TAF6, TAGLN2, TAP2, TAPBP, TAPBPL, TARBP2, TAX1BP3, TBCB, TBCD, TBL3, TCF19, TCIRG1, TCOF1,
TCTN3, TEAD4, TECR, TEDC1, TEDC2, TELO2, TENM4, TESMIN, TEX14, TFAP4, TFDP1, TFDP3, TFF1, TFF3, TFPT, TGFBR3L, TGIF2, TGM2, THAP11, THBS1, THEM6, THOC3, THOP1, THSD4, TICRR,
TIGD5, TIMCC, TIMELESS, TIMM10, TIMM17B, TIMM44, TIMM50, TIMM8B, TIMP1, TIMP3, TIPE1, TK1, TKFC, TLCD1, TLCD3A, TLE2, TLE5, TLNRD1, TM9SF1, TMA7, TMA7B, TMCO4, TMED1, TMEM101, TMEM109,
TMEM121, TMEM14A, TMEM163, TMEM164, TMEM18, TMEM184A, TMEM185B, TMEM201, TMEM205, TMEM222, TMEM223, TMEM229B, TMEM238, TMEM250, TMEM258, TMEM54, TMEM79, TMEM9, TMEM97, TMPRSS3, TMPRSS4, TMPRSS6, TMUB1, TMX2, TNFRSF12A,
TNFRSF18, TNFSF12, TNFSF12-TNFSF13, TNFSF13, TNPO2, TOE1, TOMM22, TOMM40, TOMM5, TOMM6, TONSL, TP53, TP53I11, TP73, TPGS1, TPI1, TPM3, TPRN, TPX2, TRAF2, TRAF3, TRAIP, TRAM2, TRAP1, TRAPPC1,
TRAPPC2L, TRAPPC5, TRH, TRIM14, TRIM25, TRIM28, TRIM47, TRIM65, TRIP13, TRIP6, TRIR, TRMT112, TRMT61A, TROAP, TRPV4, TSEN34, TSFM, TSPAN4, TSPO, TSSC4, TST, TTC38, TTLL12, TTYH3, TUBA1B,
TUBA1C, TUBA3C, TUBA3D, TUBB, TUBB2A, TUBB2B, TUBB3, TUBB4B, TUBB6, TUBG1, TUFM, TUSC1, TUSC2, TWIST1, TXN2, TXNDC15, TXNRD2, TYMP, TYMS, TYRO3, U2AF1, U2AF2, UBA1, UBA52, UBALD1,
UBALD2, UBAP2L, UBB, UBE2C, UBE2I, UBE2M, UBE2S, UBE2T, UBE2Z, UBIAD1, UBL5, UBQLN4, UBTF, UCK2, UHRF1, UNC119, UNC119B, UNC5A, UNC93B1, UNG, UPK2, UQCC2, UQCC3, UQCC4, UQCR10,
UQCR11, UQCRC1, UQCRFS1, UQCRFS1P1, URM1, USF2, USP11, USP18, USP22, USP41P, USP5, VARS1, VASN, VCP, VGF, VKORC1, VPS25, VPS51, VPS52, VPS72, VTCN1, VWA1, WASF2, WDR18, WDR5,
WDR54, WDR62, WDR83OS, WIPF1, WIZ, WNK2, WNT10B, WNT3A, WRAP53, XBP1, XRCC1, XRCC3, XRCC6, XYLT1, YBX2, YBX3, YDJC, YIF1A, YIF1B, YJU2, YRDC, ZBTB12, ZBTB45, ZBTB9, ZC3H7B,
ZCCHC3, ZDHHC12, ZDHHC24, ZFP36L2, ZFPM1, ZG16B, ZHX2, ZMIZ1, ZMYM3, ZNF282, ZNF367, ZNF414, ZNF428, ZNF444, ZNF488, ZNF511, ZNF593, ZNF618, ZNF629, ZNF688, ZNF689, ZNF703, ZNF710, ZNF76, ZNF768,
ZNF777, ZNHIT1, ZNHIT2, ZP3, ZWINT

Study: PMC5323210
